90 min post first-cleavage Ce
Caenorhabditis elegans, WormBase development annotations

The time period encompassing the 90th minute post first cleavage at 20 Centigrade with respect to Sulston's lineage tree.

Identifier: WBls:0000201
Parent terms: is a occurrent; is a C. elegans life stage occurring during blastula embryo; part of blastula embryo Ce

Genes expressed at this stage (2):
- egl-27 (Egg-laying defective protein 27;GATA-type domain-containing protein): WBPaper00040986
- ref-1 (Regulator of fusion ref-1): WBPaper00040986
